Organism: Mus musculus
Source: miEAA, miRWalk GO mature

microRNAs (4):
- mmu-let-7b-5p
- mmu-miR-15a-5p
- mmu-miR-24-3p
- mmu-miR-9-5p

microRNA set: GO0004630 phospholipase d activity
